Cell type: mature Natural killer, blood pelvis
Species: Homo sapiens
Database: Human Reference Atlas ASCT+B tables
Located in: Blood
Organ: blood pelvis

Gene markers (8):
CLIC3, CST7, FCGR3A, GZMA, GZMB, KLRB1, PRF1, TRDC

Protein markers (6):
- CD19-
- CD57+/-
- CD56+
- CD16+
- CD20-
- CD3-
